# Dosage compensation complex

Organism: Homo sapiens
Source: Enrichr library Jensen COMPARTMENTS
Set type: proteins located in a subcellular compartment
Resource: http://compartments.jensenlab.org/

Genes (74):
ANKRD2 APRT ASH2L ATOH7 B4GALT1 CLTC CSDE1 DHX15 DHX38 DHX8 DHX9 DPY30 EED H4C1 H4C11 H4C12 H4C13 H4C14 H4C15 H4C16 H4C2 H4C3 H4C4 H4C5 H4C6
H4C8 H4C9 HCFC1 HIRA HORMAD2 HOTAIR HSD17B4 ISX KANSL1 KAT6A KAT8 KLHDC2 KMT5A LINS1 MCRS1 MED21 MEIS1 MLC1 MORF4L1 MSL2 MSL3 NARS1 NDUFB2 NSD1 NUP153
NUPR1 OGT PIWIL1 PIWIL4 POLA1 PRINS RBBP5 RBL2 RLIM SDC2 SDC3 SETD1A SETD2 SMARCA1 SMC3 SMC4 SMC5 SNX22 TEX14 TRIM24 TSIX U2AF1 WDR5 XIST
